Organism: Homo sapiens
Source: GenCC gene-disease validity submissions

Genes (1):
- MOG (myelin oligodendrocyte glycoprotein): limited (unknown, Labcorp Genetics (formerly Invitae)) PMID:21907016; limited (autosomal dominant, PanelApp Australia) PMID:21907016

Disease: narcolepsy 7
Identifier: MONDO:0013652
